# ZNF721

Organism: Homo sapiens
Source: miEAA, miRTarBase mature

microRNAs (6):
- hsa-miR-331-3p
- hsa-miR-19b-3p
- hsa-miR-19a-3p
- hsa-miR-92b-3p
- hsa-miR-92a-3p
- hsa-miR-32-5p
